# ferritin receptor activity

Organism: Bos taurus
Source: Gene Ontology annotations
Aspect: molecular function
Evidence codes: IEA electronic annotation; ISS sequence or structural similarity

Combining with ferritin, and delivering ferritin into the cell via endocytosis.

Genes annotated directly (1):
- SCARA5 (scavenger receptor class A member 5): enables, IEA; ISS

Identifier: GO:0070287
Synonyms: ferritin complex receptor activity
Parent terms: is a cargo receptor activity
